osteochondrodysplasia, brachydactyly, and overlapping malformed digits
Homo sapiens, GenCC gene-disease validity submissions

Identifier: MONDO:0032574

Genes (1):
- CHST11 (carbohydrate sulfotransferase 11): limited (autosomal recessive, Ambry Genetics); strong (autosomal recessive, Labcorp Genetics (formerly Invitae)) PMID:16079159 PMID:26436107
